Term: degeneration of macula and posterior pole
Species: Homo sapiens
Database: DISEASES (Jensen lab), knowledge channel; confidence from 1 to 5
Identifier: DOID:2007
Synonyms: degeneration of macula and posterior pole of retina
Parent terms: is a macular degeneration
Child terms with annotated genes: age related macular degeneration (35)

Genes annotated directly (2):
- RAX2 (retina and anterior neural fold homeobox 2): confidence 4, UniProtKB-KW
- TLR4 (toll like receptor 4): confidence 4, UniProtKB-KW

Genes annotated directly: confidence 5, MedlinePlus (19):
- APOE (apolipoprotein E)
- ASPM (assembly factor for spindle microtubules)
- BEST1 (bestrophin 1)
- CETP (cholesteryl ester transfer protein)
- CFHR1 (complement factor H related 1)
- CFHR2 (complement factor H related 2)
- CFHR3 (complement factor H related 3)
- CFHR4 (complement factor H related 4)
- CFHR5 (complement factor H related 5)
- COL10A1 (collagen type X alpha 1 chain)
- COL8A1 (collagen type VIII alpha 1 chain)
- ELOVL4 (ELOVL fatty acid elongase 4)
- F13B (coagulation factor XIII B chain)
- FILIP1L (filamin A interacting protein 1 like)
- FRK (fyn related Src family tyrosine kinase)
- LIPC (lipase C, hepatic type)
- MAP2 (microtubule associated protein 2)
- TIMP3 (TIMP metallopeptidase inhibitor 3)
- TNFRSF10A (TNF receptor superfamily member 10a)

Genes annotated directly: confidence 5, MedlinePlus | confidence 4, UniProtKB-KW (14):
CFI CFB HTRA1 ABCA4 CFH C3 C2 CX3CR1 HMCN1 FBLN5 CST3 ARMS2 ERCC6 C9
